Gene set: mouse data
Species: Homo sapiens
Database: Enrichr library Enrichr Users Contributed Lists 2020
Set type: gene lists contributed by users
Resource: https://maayanlab.cloud/Enrichr

Genes (211):
NXPE4, GABRA2, OCLN, SOSTDC1, NDUFA12, THSD4, FRMD7, SPP2, SYT2, GJC2, ADHFE1, TRIM77, WDFY1, RBP4, SPTLC3, OBSCN, MYO7A, GFRA4, SLC37A2, TOX, COX7A2L, CDH22, PRRC2A, RSPO1, EMP2,
SYTL1, ABHD1, SULT1C2, JMJD7, ANGPTL7, ARPP21, TRIM64, TYMS, RPL30, TRIM51G, SP140, SEMA6C, ID4, ARHGEF9, NAAA, NANP, IL33, CARTPT, MCM8, CXCL11, TNNI1, STK26, TRIM49C, CHST9, CFAP46,
MYO5B, NPSR1, DPEP1, TSHZ2, HDDC3, MPZL2, CPQ, CD38, LCT, CMYA5, POP4, CGNL1, C1QL2, NUDT7, PRKD2, ACP1, IL1R1, MYLK3, TRIM64C, PTTG2, CDHR1, RND1, C5AR2, SCG5, LRRC27,
TPH1, KRT12, RHOV, CLCNKA, CD2BP2, SLC25A31, PTTG1, MCMDC2, HPGD, COL6A6, AMN, XAF1, MYH4, E2F1, TMEM33, THBS4, SYCP1, LYRM7, ARHGEF15, ACER2, NEUROD4, BLVRB, CEP112, AHDC1, STPG1,
CCBE1, RBM46, NPY2R, NTS, SNHG6, SRSF4, TMEM260, HAAO, BBS12, TRIM49D2, TNFRSF13C, IYD, TDG, CCL28, EPS8L1, PTTG3P, PEX2, TRPC6, DDX4, DNAH8, FRZB, SPINK8, CRX, PRR18, CINP,
LGR6, USPL1, GPM6B, CDRT4, HMGN2, PTGS2, BUB1B, CDH24, NPHP3, SLC15A2, MYH6, SAG, FCRL2, KCTD4, SKAP1, MROH7, TTR, CBLN2, ALOX12B, CLCNKB, WDR72, SLC16A9, PUS7L, DAPP1, FCRL1,
EXD1, HFM1, HJURP, SP140L, ALG1L2, ANKRD33B, KIRREL2, ARHGAP15, FBN2, ALG1, CBLN1, MAMDC2, STEAP1B, HAUS2, SLC24A2, ACTL6A, TRIM64B, INMT, TRIM49D1, LMTK3, ME3, SMCO3, ADCY7, STEAP1, CCDC112,
SUSD2, SLC7A2, TRIM43, TNNT1, GRP, RPL29, CRISPLD1, TRIM43B, ARG2, MFRP, CERKL, LSP1, RPS13, CLDN9, TSHZ3, PLA2G4E, NUDT19, ELOVL7, EVC2, SLC38A11, PDE6H, RCVRN, SH3BP1, KRT18, MYH8,
RBP1, MYOC, TRIM49, TRIM51, IGFBPL1, VWA5B2, C1QB, REC8, PRR32, MYL1, TRIM49B
